abnormal development of proximal tubule
Xenopus laevis, Xenbase phenotype annotations

An abnormal development of the proximal tubule.

Identifier: XPO:0131937

Genes whose perturbation gives this phenotype (2):
- invs.S (inversin S homeolog): morpholino injection PMID:21059920
- invs.L (inversin L homeolog): morpholino injection PMID:21059920
